# rapadilino syndrome

Organism: Xenopus tropicalis
Source: Alliance of Genome Resources disease annotations
Evidence codes: IEA electronic annotation

A syndrome that is characterized by radial ray defect, patellae hypoplasia, cleft palate, diarrhea, dislocated joints, limb malformations, long nose and normal intelligence, has material basis in homozygous or compound heterozygous mutation in the DNA helicase gene RECQL4 on chromosome 8q24.

Associated genes (2):
- helq (helicase, POLQ like): implicated via orthology, IEA based on HRQ1 (Sce)
- recql4 (RecQ helicase-like 4): implicated via orthology, IEA based on RECQL4 (Hsa)

Identifier: DOID:0050774
Synonyms: radial and patellar aplasia; radial and patellar hypoplasia
Parent terms: is a autosomal recessive disease; is a atrial heart septal defect; is a Rothmund-Thomson syndrome; is a Congenital Limb Deformities; is a Dwarfism
